Organism: Homo sapiens
Source: Orphanet rare diseases and associated genes

Associated genes (1):
- ASAH1 (N-acylsphingosine amidohydrolase 1): disease-causing germline mutation(s), PMID:22703880

Disease: Spinal muscular atrophy-progressive myoclonic epilepsy syndrome
Spinal muscular atrophy-progressive myoclonic epilepsy syndrome is characterized by hereditary myoclonus and progressive distal muscular atrophy. Less than 10 cases have been reported. Treatment with clonazepam results in complete and lasting improvement of the myoclonus.
Identifier: ORPHA:2590
Parent terms: is a Genetic motor neuron disease; is a Progressive myoclonic epilepsy
